Organism: Sus scrofa
Source: Gene Ontology annotations
Aspect: molecular function
Evidence codes: IEA electronic annotation

Genes annotated directly (2):
- PPP1R15A (protein phosphatase 1 regulatory subunit 15A): enables, IEA
- UVSSA (UV stimulated scaffold protein A): enables, IEA

Genes annotated directly: contributes to, IEA (5):
- SUPT5H (SPT5 homolog, DSIF elongation factor subunit)
- NELFE (negative elongation factor complex member E)
- SUPT4H1 (SPT4 homolog, DSIF elongation factor subunit)
- NELFB (negative elongation factor complex member B)
- NELFCD (negative elongation factor complex member C/D)

GO term: RNA polymerase inhibitor activity
Binds to and stops, prevents or reduces the activity of RNA polymerase.
Identifier: GO:0140870
Parent terms: is a enzyme inhibitor activity
